release from viral latency (GO:0019046)
Homo sapiens, miEAA, GO Annotations indirect mature

microRNAs (57):
- hsa-let-7b-5p
- hsa-miR-1228-5p
- hsa-miR-1296-5p
- hsa-miR-149-5p
- hsa-miR-183-5p
- hsa-miR-193b-3p
- hsa-miR-222-3p
- hsa-miR-23a-3p
- hsa-miR-3616-5p
- hsa-miR-4311
- hsa-miR-4433b-3p
- hsa-miR-4480
- hsa-miR-4662a-5p
- hsa-miR-4691-5p
- hsa-miR-4706
- hsa-miR-4722-3p
- hsa-miR-4731-5p
- hsa-miR-4749-5p
- hsa-miR-4781-5p
- hsa-miR-4795-5p
- hsa-miR-484
- hsa-miR-541-3p
- hsa-miR-548ac
- hsa-miR-548ae-3p
- hsa-miR-548ah-3p
- hsa-miR-548aj-3p
- hsa-miR-548am-3p
- hsa-miR-548aq-3p
- hsa-miR-548bb-3p
- hsa-miR-548d-3p
- hsa-miR-548h-3p
- hsa-miR-548j-3p
- hsa-miR-548x-3p
- hsa-miR-548z
- hsa-miR-5589-5p
- hsa-miR-5681a
- hsa-miR-573
- hsa-miR-615-3p
- hsa-miR-654-5p
- hsa-miR-6727-3p
- hsa-miR-6731-5p
- hsa-miR-6739-5p
- hsa-miR-6752-3p
- hsa-miR-6756-5p
- hsa-miR-6766-5p
- hsa-miR-6777-5p
- hsa-miR-6792-3p
- hsa-miR-6804-5p
- hsa-miR-6820-5p
- hsa-miR-6825-5p
- hsa-miR-6889-5p
- hsa-miR-7106-5p
- hsa-miR-766-5p
- hsa-miR-8085
- hsa-miR-885-3p
- hsa-miR-92a-3p
- hsa-miR-92b-5p
